Set: TRETINOIN
Species: Homo sapiens
Database: Enrichr library DGIdb Drug Targets 2024
Set type: protein targets of a drug or compound
Resource: https://dgidb.org/

Genes (17):
RXRA, RARA, CYP2C9, RARB, NPM1, NFE2L2, KAT2A, RARG, HIF1A, FLT3, RXRG, RARRES1, PML, VDR, RXRB, USP1, EHMT2
